microRNA set: PTP4A2
Species: Homo sapiens
Database: miEAA, miRTarBase mature

microRNAs (50):
hsa-let-7b-5p hsa-let-7c-5p hsa-miR-106b-5p hsa-miR-124-3p hsa-miR-1266-5p hsa-miR-1277-5p hsa-miR-1296-5p hsa-miR-145-5p hsa-miR-183-5p hsa-miR-190a-3p hsa-miR-218-5p hsa-miR-296-3p hsa-miR-3065-5p hsa-miR-3074-3p hsa-miR-3148 hsa-miR-320a-3p hsa-miR-320b hsa-miR-329-3p hsa-miR-331-3p hsa-miR-34c-3p hsa-miR-3529-3p hsa-miR-362-3p hsa-miR-3664-3p hsa-miR-375-3p hsa-miR-382-5p
hsa-miR-3941 hsa-miR-4518 hsa-miR-4640-3p hsa-miR-4789-3p hsa-miR-483-3p hsa-miR-495-5p hsa-miR-5011-5p hsa-miR-5197-3p hsa-miR-580-3p hsa-miR-603 hsa-miR-6124 hsa-miR-615-3p hsa-miR-619-3p hsa-miR-656-3p hsa-miR-6765-3p hsa-miR-6770-5p hsa-miR-6776-3p hsa-miR-6887-3p hsa-miR-6890-3p hsa-miR-7-5p hsa-miR-8064 hsa-miR-8485 hsa-miR-875-3p hsa-miR-877-5p hsa-miR-92a-3p
